trochlear motor nucleus
Danio rerio, ZFIN single-gene phenotypes, by affected structure or process

Identifier: ZFA:0000450
Synonyms: motor nucleus IV; nIV
Parent terms: is a tegmental nucleus; part of tegmentum
Aspect: zebrafish anatomy

Genes whose perturbation gives this phenotype (3):
- phox2a (paired like homeobox 2A): (decreased size) phox2a<m811/m811> ZDB-PUB-991129-3; (decreased size) phox2a<m812/m812> ZDB-PUB-991129-3
- cep55l (centrosomal protein 55 like): (disorganized) cep55l<uy25/uy25>; rw0Tg ZDB-PUB-190801-24; (spatial pattern) cep55l<uy25/uy25>; rw0Tg ZDB-PUB-190801-24; (decreased size) cep55l<uy25/uy25>; rw0Tg ZDB-PUB-190801-24
- pax2a (paired box 2a): (has fewer parts of type neuron) pax2a<th44/th44> ZDB-PUB-970210-15
